Organism: Homo sapiens
Source: Enrichr library CCLE Proteomics 2020
Set type: proteins with high abundance in a cell line or tissue by mass spectrometry
Resource: https://portals.broadinstitute.org/ccle

Genes (483):
AACS, ABCB5, ABCD4, ACAD10, ACAD9, ACADS, ACOT11, ACOX2, ACSF3, ACSL5, ACSS1, ACSS2, ACY1, ACY3, ADAMTS5, ADCK2, ADCK5, AGPAT3, AHCY, AIFM1, ALDH18A1, ALDH1A2, ALDH1B1, ALDH5A1, ALG11,
ALG3, ALG5, ALPK3, AMD1, AMPD3, ANKRD24, ANKS4B, ANKZF1, ANO2, ANO9, ANTKMT, AP1G1, AP1S1, AP3M1, APRT, AR, ARF3, ARFGEF1, ARFGEF2, ARFGEF3, ARHGAP1, ARHGAP18, ARHGAP27, ARL5B, ARRB1,
ARSD, ARSL, ASL, ASTE1, ATP1A1, ATP1A3, ATP7B, B4GALT5, BAIAP2L2, BECN1, BIRC6, C1orf210, C6orf136, C8orf33, C9, CAB39L, CABLES2, CALHM2, CALHM5, CAMKMT, CAPN6, CCRL2, CDHR5, CDX1, CEL,
CEP104, CEP290, CEP89, CEPT1, CES2, CFTR, CHRNE, CIAO2A, CIAO3, CLDN2, CLDN3, CLN6, CLYBL, COA3, COA8, COASY, COG1, COMTD1, COQ10A, COQ8A, COX14, COX4I1, COX6A1, COX6C, COX7A2,
COX7B, COXFA4, CRB3, CRYL1, CST1, CST3, CST4, CTPS2, CXorf38, CYP3A5, CYP4F3, DARS1, DARS2, DDC, DDX12P, DDX28, DECR2, DENND2D, DENND4C, DGAT1, DGKQ, DHODH, DIS3, DMAC1, DNAAF5,
DNAH1, DNAJA3, DNAJA4, DNAJC15, DNAJC30, DNPEP, DOK1, DPEP1, DRG1, DYM, ECHDC1, EEFSEC, EHHADH, ELAPOR1, ELF1, ENGASE, ENPP3, ENTPD2, ENTPD5, EPB41L4B, EPHA8, EPHB6, ERCC5, ERICH1, ERN2,
ESRRB, EVI5L, FABP1, FABP2, FAM184B, FAM186A, FAM3D, FARS2, FASTKD1, FASTKD4, FBN3, FBP1, FBXL6, FBXL8, FCGRT, FCSK, FHIP1B, FMO5, FSBP, FUT3, FUT4, GALT, GBA2, GDPD3, GET1,
GFPT1, GFUS, GHDC, GIPC2, GJB2, GLB1L, GMDS, GOLGA7B, GOT2, GPA33, GPD1, GSDMB, GSTA5, GTF2IRD1, GTF2IRD2B, GTPBP6, HGD, HIBCH, HIP1R, HMGCS2, HNF4A, HNMT, HSD11B2, HSD17B11, HSD17B7,
HSD3B7, HSP90AB3P, IFT172, IGFN1, INTS15, INTS2, INTS4, INTS5, INTS6, INTS7, IQCB1, IST1, ITGAM, ITPR2, KALRN, KARS1, KAZN, KBTBD7, KCNK6, KCNQ1, KCTD14, KDR, KHK, KIF26B, KLC4,
KNTC1, LARGE2, LBR, LRFN1, LRRC4B, LRRN1, LY75, LYZ, MACROH2A1, MAIP1, MAN1C1, MAP3K21, MAPK12, MAPK3, MARS2, MAST2, MBD6, MCF2L, MEP1A, MGST2, MIF4GD, MIIP, MIPEP, MLEC, MLKL,
MLXIP, MLXIPL, MLYCD, MOCS3, MPG, MRM1, MRPL14, MRPL19, MRPL23, MRPL35, MRPL37, MRPL4, MRPL44, MRPL57, MRPS15, MRPS16, MRPS24, MRPS30, MRPS34, MRPS9, MSTN, MT-CO2, MT-CYB, MT-ND1, MT-ND3,
MT-ND5, MTFMT, MTG1, MTM1, MUC6, MVD, MYO15B, MYO19, MYO1A, MYO1D, MYO6, MYO7A, MYO7B, NAA16, NAPRT, NARS2, NAXD, NBEAL2, NDRG2, NDUFA11, NDUFA12, NDUFA9, NDUFB2, NDUFB3, NDUFB5,
NDUFB8, NDUFC2, NEB, NEIL1, NEO1, NINL, NOA1, NOTCH2NLA, NOX1, NOXO1, NTHL1, OLFM4, OPLAH, OSBP, OSBPL7, OTC, OTULINL, PARP16, PARP4, PCCA, PCCB, PDCD10, PDPK1, PDS5B, PDSS1,
PDSS2, PDXDC1, PDZK1IP1, PEX3, PFKFB3, PFKL, PHETA1, PHKA2, PIGN, PIGU, PLCB3, PLEKHB1, PLEKHG4B, PLEKHJ1, PLLP, PLS1, PNMA2, PPP4R3B, PRAM1, PRDM10, PRDM15, PREP, PREX2, PRKCZ, PROS1,
PROSER1, PRR15L, PRSS1, PRUNE1, PSEN1, PSMG1, PSMG2, PSMG4, PTCD3, PTP4A2, PTPN14, PUS1, PUSL1, PXMP2, PYGB, QPCT, RAB11A, RAB20, RALGAPA2, RALGAPB, RBL2, RBP2, REEP6, RIPK3, RIT1,
RMDN2, RNASEH2B, RNPEP, RPS26, RPUSD4, RTEL1, RTTN, RUSF1, SDHC, SDK2, SFT2D3, SFXN4, SGK2, SI, SLC25A15, SLC25A20, SLC29A1, SLC37A2, SLC39A4, SLC43A1, SLC44A4, SLC5A6, SLC67A1, SMAGP, SMAP1,
SMG5, SMPD3, SNF8, SPG7, SPNS1, SPR, SRD5A1, ST6GAL1, ST6GALNAC1, STAP2, STARD5, STAT6, STK24, STK38L, STYK1, SUCLA2, SULT1A3, TADA1, TBC1D22A, TBC1D4, TBC1D9, TCF7, TECPR1, TECPR2, TFF3,
THEM6, THEMIS, THRA, TKFC, TM9SF2, TMC7, TMEM120A, TMEM126B, TMEM141, TMEM161B, TMEM176B, TMEM177, TMEM186, TMEM223, TMEM238, TMEM45B, TMEM97, TMPRSS2, TMT1B, TNNT2, TPP2, TRADD, TRAF5, TRAP1, TRAPPC11,
TRIL, TTC38, TUBG1, TUBGCP3, UBAC2, UBR3, UCHL3, UFC1, UGT1A10, UGT1A3, UQCC1, UQCR10, UQCRQ, USH1C, USP10, USP24, USP7, UVSSA, VARS1, VAV1, VPS25, VPS35, VPS36, VWA8, WDR59,
XPO4, ZBTB7A, ZC3H12D, ZC3H7A, ZDHHC24, ZDHHC9, ZNF335, ZNF394

Gene list: SW403 LARGE INTESTINE TenPx07
